microRNA set: phosphate ion uniporter activity (GO:0140787)
Species: Mus musculus
Database: miEAA, GO Annotations indirect mature

microRNAs (10):
- mmu-miR-1199-5p
- mmu-miR-1306-5p
- mmu-miR-133a-3p
- mmu-miR-17-5p
- mmu-miR-19b-3p
- mmu-miR-1a-3p
- mmu-miR-210-3p
- mmu-miR-301b-3p
- mmu-miR-30e-5p
- mmu-miR-709
